Set: 500 genes down-regulated by SARS-CoV-2 in human Calu3 cells at 24h from GSE148729 totalRNA
Species: Homo sapiens
Database: Enrichr library COVID-19 Related Gene Sets 2021
Study: GSE148729
Set type: gene sets from coronavirus studies: infection signatures, host interactors and screen hits
Resource: https://maayanlab.cloud/covid19/

Genes (495):
CENPA, PMEPA1, MKKS, ITGB5, HNMT, SC5D, RARRES1, COX16, BLTP2, CCNA2, CEP55, NIPAL3, CAPN2, SRD5A3, CCNG1, NCMAP, TBC1D5, C5, SMARCC1, NUCKS1, CAPS, SRI, ANXA8, GLO1, SCD,
TMEM237, SLC16A7, AHNAK, GNPAT, TM7SF2, MORF4L1, TMEM170B, HMGB3, UGT1A10, USP5, MAOB, LYZ, IFT80, PERP, PDGFD, PTPRU, HSD17B4, FGFR3, ETFB, NOTCH3, CETN2, ROR1, TOP2A, COPS9, ABCC4,
NDUFV1, PIGK, UROD, LMO4, PLEKHB1, PGAP3, NCAPG, DHFR, EEF1G, LSM3, BCAS1, FDPS, KIF14, ALDH3A2, BNIP3L, PFKFB3, PTPRF, PRDX5, CTSD, ATP1A1, SMARCA2, XRCC5, HOGA1, ESYT1, NBEA,
NDUFB6, MYLK, CDCA3, PPP1CB, COX11, ALCAM, SLC44A4, NFIA, IQGAP3, SVIP, PAH, GPR160, MGST2, ITGAV, PDE1C, CXADR, SPOCK2, HOMER2, RACGAP1, KIF12, PRKAR2A, PPP2R3A, FADS1, GALM, HAVCR1,
MYH10, STX10, NEB, HACD2, TTC3, ANXA2, ENAH, GALNT10, TFRC, MYO1C, SPINK1, EGLN1, TTC39C, RNF5, RCN2, TMEM59, MYH9, SH3BGRL2, MBOAT2, ACACA, PALMD, ARSD, CXXC5, FARSB, BMPR1B,
DHCR7, SPNS2, CCDC18, DBI, GNG10, MGAM2, PLBD1, LAMTOR5, NOSTRIN, SAPCD2, ATP6AP2, VAT1, EEIG2, CAV1, AP2M1, INSIG1, NDE1, FAM149A, ABCD3, HMGB1, ARHGAP11A, MME, SPDEF, CACNA1D, ATRAID,
PGK1, GPC4, GALNT1, SLC26A2, NUDT3, RTN3, AGO1, RNF128, IDH2, BUB1B, NYNRIN, CYP24A1, FDFT1, OBSL1, SQLE, PTTG1, TRHDE, UBXN2B, SLC30A9, HTATSF1, ACSF2, RUMY3, USH1C, MBNL3, SLC39A10,
CD24, PLK1, PROM1, KPNA2, HADH, TGFBI, MNS1, TRAPPC6A, AIF1L, ARL6IP5, TMT1B, TLR5, ITGB6, HMGCR, ROS1, CCDC34, CLDN10, KCNMB4, SGO2, HS2ST1, TNNT1, IARS2, MXD4, CAPZB, HGD,
ARPC5, OLFM4, ITGB1, LMCD1, UQCRH, CTSH, SRP9, ASPM, IDI1, PALM3, CAT, LDHA, DEPDC1, ERMP1, USP13, SORT1, NIN, CDCA7, ECH1, SREBF2, CAPN5, ANP32E, ARPIN, MDH1, SERPINA3,
UGT2B7, ERI3, HMMR, RBL2, MKI67, NAALADL2, CACNG4, PXMP4, E2F8, PLS1, ITM2A, ANKRD9, EID1, CMTM4, VANGL1, HMGN3, DSEL, LGALS4, SFXN3, SERINC5, DARS2, ARB2A, SLC40A1, SNCA, IDS,
GPD1L, DHCR24, PAIP2B, MPC2, MSMO1, FAM20B, CYFIP2, ANXA5, AURKA, GPSM2, ACAA2, SPP1, GOLIM4, TPM1, RALBP1, SCCPDH, ANXA8L1, ACAT2, IFT122, ARHGDIB, RAB4A, EBP, PDZK1IP1, VEPH1, TUBA1A,
PFKFB2, FAM168A, TOP2B, CRYZ, ERLIN2, BLVRB, YBX1, TEX15, DEPDC1B, EXPH5, PAM, EEF1A2, ANXA4, CHP1, CD46, G6PD, GGCT, GNG12, GALNT12, SYT16, SSPN, MSH6, LMAN1, HNRNPR, FARP1,
DNM1, LMNB1, CENPE, TSPAN8, TRAM1, TRIQK, DCAF11, SEMA3E, BIRC5, ANKS6, MMAB, VILL, RPLP0, SORBS2, CREBL2, NNT, SLC12A2, EMP2, PLCD1, NUSAP1, CDKN3, CPD, AKR1C3, UFC1, KIF23,
ASAH1, SPAG5, FAABTP, PHKB, PDXK, CCDC85C, MRPL24, PET100, ALDH7A1, GNPNAT1, CIT, ICMT, MARCKS, HGSNAT, KIF4A, PBXIP1, MTFR1, EEF1A1, TAGLN2, IDH1, COPG2, DPYSL3, KNSTRN, MAZ, DNPH1,
KLK6, CDC25C, PRKDC, PRDX2, HLTF, KLC4, CRIP2, MSI2, FAM107B, SCP2, KIF15, CMBL, GGT1, TMA7, CD99L2, VTCN1, AK4, ODF2, VPS35, CFAP73, GPI, CHMP3, SLC3A1, DNAJC22, LBR,
HDLBP, KIF20A, BRI3BP, DYNC2H1, ATP9A, THRA, HACD3, AKR1B10, IFNAR1, VIM, MCM6, LAD1, CYP51A1, CENPI, PAPSS1, TBL1XR1, ODAM, PCYOX1L, POLD2, CFTR, CBX6, PRR11, COA3, PTTG1IP, RPS25,
GSN, SAMD1, LSS, TSN, ACP6, CENPF, COX17, MMGT1, LCP1, SLC25A40, NUDT2, GJB1, VAV3, SLC25A23, TM4SF4, OXCT1, MLF1, CHST9, NSDHL, MYOM1, TCN1, LRRC20, CCNB2, MAP4, KLHDC7A,
SESN3, DTYMK, VPS41, TSPAN6, CYB5A, DMBX1, SARAF, CCNB1, DSC3, DHX40, NCAPD2, GGH, PGRMC1, BICC1, TPX2, PRC1, G2E3, REPS2, SERPINA4, PARK7, TRIOBP, CERK, SUMF1, TRIM2, STRBP,
NEK2, CFI, IKBIP, PCSK9, TMBIM6, PTPRS, LEPR, CTDSPL, SDC1, MAPK3, COMMD9, MLEC, CD109, PCYOX1, CBX5, DPYSL2, CMTM6, AHNAK2, UPK1B, MVD, PBK, GPR107, STMN1, TSPAN12, TNIK,
ABHD2, ALDH4A1, APLP2, PMVK, LASP1, ARL6IP1, ST6GAL1, GM2A, ANP32A, PIK3C2B, ANXA9, IRAK1, NCAM1, SEPHS1, CA12, MBTPS1, APPL1, NT5DC2, HIP1, PRKACB
